Organism: Sus scrofa
Source: Gene Ontology annotations
Aspect: biological process
Evidence codes: IEA electronic annotation

Genes annotated directly (1):
- TOP2A (DNA topoisomerase II alpha): involved in, IEA

GO term: positive regulation of single stranded viral RNA replication via double stranded DNA intermediate
Any process that activates or increases the frequency, rate or extent of retroviral genome replication.
Identifier: GO:0045870
Synonyms: positive regulation of retroviral genome replication; up regulation of retroviral genome replication; up-regulation of retroviral genome replication; upregulation of retroviral genome replication
Parent terms: is a positive regulation of viral genome replication; is a regulation of single stranded viral RNA replication via double stranded DNA intermediate; is a positive regulation of RNA biosynthetic process
Regulates: positively regulates single stranded viral RNA replication via double stranded DNA intermediate
